# T53-Cortex Male 1W

Organism: Rattus norvegicus
Source: Enrichr library MoTrPAC 2023
Set type: genes responding to endurance training in rat tissues
Resource: https://motrpac-data.org/

Down-regulated or lower (5):
- Ifgga2l1 (interferon-gamma-inducible GTPase 2 like 1)
- Mboat7 (membrane bound acylglycerophosphatidylinositol O-acyltransferase MBOAT7)
- AABR07024139.1
- Pigg (phosphatidylinositol glycan anchor biosynthesis, class G)
- Rsph4a (radial spoke head component 4A)
